increased incidence of tumors by chemical induction
Mus musculus (genes given as human orthologs), Harmonizome dataset MPO Gene-Phenotype Associations

higher than normal frequency of tumor incidence induced by one or more chemical carcinogens or mutagens (Mammalian Phenotype Ontology, MP_0004499)

Link: http://www.informatics.jax.org/searches/Phat.cgi?id=MP:0004499
Set type: phenotype
Association: gene-phenotype associations from phenotyping studies of knockout mice
Measurement: association by various assays depending on phenotype

Genes (86):
TRPV1, NLRP6, CDKN2A, MAPK8, CHFR, PAQR3, IFNAR1, RHOB, TP73, PPARD, BUB1, GAST, RASSF1, CEBPA, TGFBI, CYLD, UACA, CEACAM1, STK11, TP53, EPHA2, B3GNT6, MAP3K8, XPA, IL22,
APC, SKIL, MIF, CHORDC1, PTPRT, PPARG, FOLR1, NFE2L2, TNFSF10, HINT1, CAV1, ATG4C, THBS2, IRF1, FPR2, BUB3, IL22RA2, AHR, CUL9, DNAI7, CHEK2, NDRG1, CD226, CDKN1B, KLF10,
RAE1, MXI1, RALGAPA2, PPARGC1A, IL12A, SKI, CDKN1A, EGR1, WWOX, FLCN, PRKCH, SF1, MSH2, IFNAR2, NIT1, PPP2R1A, NCOA3, RGPD1, ERCC2, TSC1, IP6K2, MAP3K6, FOXM1, TREX2, NLRP12,
PMS2, CAT, TP53INP1, UIMC1, VHL, ERRFI1, PLCL1, CYGB, SLC7A11, FHIT, TGFBR2
